ddf2 binding targets
Arabidopsis thaliana, Plant Cistrome DAP-seq (O'Malley et al. 2016)

Family: AP2EREBP
Product: Integrase-type DNA-binding superfamily protein
GEO sample: GSM1925070
Assay: DAP-seq on native, methylated leaf genomic DNA
Peaks: 326
Target rule: peak summit from 1,000 bp upstream to 200 bp downstream of the gene start

Genes with a peak near their start (138):
AT2G24560 BETA-VPE LBD11 PRA8 AT1G21790 WRKY4 FHY1 BTI3 NAS4 PAI2 AT1G16320 AT3G22070 NTRA PHB2 AT5G55855 ERD7 AT2G42520 AT3G03990 GolS3 AT5G57000 AT3G17675 HVA22D AT1G54670 AT2G34530 AT2G01021
KEA1 LTI30 AT3G18870 AT5G11810 TRP1 AT2G23120 NAC005 AT3G14890 Cpn60beta4 AT5G61495 AT1G78070 AT4G38260 MPK4 FBW2 ATCSA-1 SNRK2.1 AT3G25210 AT2G01020 AT3G62200 SUN1 AGL98 RAP2.6 AT1G78010 CCP2 RGL3
AT2G22900 NAP57 OEP16-1 AT5G10340 AT1G16800 AT2G01023 AT1G53010 NIC3 PES2 NG1 AUF2 AT1G51270 WRKY67 AT5G17500 AT5G19640 EDA3 KIN2 RAD23A AT1G19025 GILP AT4G08867 AT3G49925 GDU6 MUR3 SYP21
CYP96A5 AT2G41231 AT5G13200 GG1 AT3G18880 AT2G41130 AT1G51090 AT5G11425 OEP37 AT2G23118 AT2G03310 AT5G41265 AT4G30650 OLEO4 ERD10 AT5G61190 AT3G24518 AT1G58170 AT1G79290 NIC2 AT1G26235 PRF5 CESA1 AT3G26782 PSB29
AT2G41120 OZS1 HVA22E AT2G36895 AT5G38820 AT4G33060 ZIP5 AT2G03330 AT5G55330 EMB2730 AT5G49920 AT3G02900 AT3G02750 CKS VDAC5 AT5G20580 MAPKKK18 PLDP2 AT5G61510 AT3G41761 IRT3 SOL1 GSA1 PLP3a GATA11
ABCG5 AT3G41979 AT1G27710 AT3G11591 NATA1 AT1G10865 SNOR95 ABR1 RAS1 AT2G17845 APO2 RKP COR47
